Solute carrier family 19 member 3 (SLC19A3)
Therapeutic Target Database, literature-reported target

Gene: SLC19A3
Synonyms: Thiamine transporter 2; ThTr2; ThTr-2
Function: Mediates high affinity thiamine uptake, probably via a proton anti-port mechanism. Has no folate transport activity.

Drugs by highest clinical status
Investigative: [3H]thiamine (modulator)
